Gene list: PIP2(16:0/20:4(5Z,8Z,11Z,14Z))
Species: Homo sapiens
Database: Harmonizome dataset HMDB Metabolites of Enzymes
Link: http://www.hmdb.ca/metabolites/HMDB10043
Set type: metabolite
Association: protein-metabolite associations by manual literature curation
Measurement: association by literature curation

Genes (80):
- PLCXD3 (phosphatidylinositol specific phospholipase C X domain containing 3)
- PIGV (phosphatidylinositol glycan anchor biosynthesis class V)
- ATP8A2 (ATPase phospholipid transporting 8A2)
- PIGS (phosphatidylinositol glycan anchor biosynthesis class S)
- PISD (phosphatidylserine decarboxylase)
- CAVIN2 (caveolae associated protein 2)
- PIGY (phosphatidylinositol glycan anchor biosynthesis class Y)
- ATP8B4 (ATPase phospholipid transporting 8B4 (putative))
- PIGH (phosphatidylinositol glycan anchor biosynthesis class H)
- PIK3CG (phosphatidylinositol-4,5-bisphosphate 3-kinase catalytic subunit gamma)
- PLCD4 (phospholipase C delta 4)
- PIGO (phosphatidylinositol glycan anchor biosynthesis class O)
- PLCD3 (phospholipase C delta 3)
- ATP8B1 (ATPase phospholipid transporting 8B1)
- PIGM (phosphatidylinositol glycan anchor biosynthesis class M)
- PTDSS2 (phosphatidylserine synthase 2)
- PIGC (phosphatidylinositol glycan anchor biosynthesis class C)
- PLCB2 (phospholipase C beta 2)
- PLEKHA8 (pleckstrin homology domain containing A8)
- PLCH1 (phospholipase C eta 1)
- PLCG1 (phospholipase C gamma 1)
- PREX1 (phosphatidylinositol-3,4,5-trisphosphate dependent Rac exchange factor 1)
- ATP8B3 (ATPase phospholipid transporting 8B3)
- PITPNC1 (phosphatidylinositol transfer protein cytoplasmic 1)
- PLA1A (phospholipase A1 member A)
- PLCZ1 (phospholipase C zeta 1)
- PIGX (phosphatidylinositol glycan anchor biosynthesis class X)
- ATP10D (ATPase phospholipid transporting 10D (putative))
- PIGW (phosphatidylinositol glycan anchor biosynthesis class W)
- PLCG2 (phospholipase C gamma 2)
- ATP8B2 (ATPase phospholipid transporting 8B2)
- PLSCR5 (phospholipid scramblase family member 5)
- PIGG (phosphatidylinositol glycan anchor biosynthesis class G (EMM blood group))
- ATP9A (ATPase phospholipid transporting 9A)
- PIK3CD (phosphatidylinositol-4,5-bisphosphate 3-kinase catalytic subunit delta)
- INPPL1 (inositol polyphosphate phosphatase like 1)
- ATP8A1 (ATPase phospholipid transporting 8A1)
- PIGA (phosphatidylinositol glycan anchor biosynthesis class A)
- ATP10B (ATPase phospholipid transporting 10B (putative))
- PITPNB (phosphatidylinositol transfer protein beta)
- ACAP1 (ArfGAP with coiled-coil, ankyrin repeat and PH domains 1)
- PIGZ (phosphatidylinositol glycan anchor biosynthesis class Z (Gwada blood group))
- INPP5D (inositol polyphosphate-5-phosphatase D)
- PIGT (phosphatidylinositol glycan anchor biosynthesis class T)
- PLSCR4 (phospholipid scramblase 4)
- PLCB1 (phospholipase C beta 1)
- PIGF (phosphatidylinositol glycan anchor biosynthesis class F)
- ATP10A (ATPase phospholipid transporting 10A (putative))
- PLCB3 (phospholipase C beta 3)
- PIGU (phosphatidylinositol glycan anchor biosynthesis class U)
- TPTE2 (transmembrane phosphoinositide 3-phosphatase and tensin homolog 2)
- PIK3CA (phosphatidylinositol-4,5-bisphosphate 3-kinase catalytic subunit alpha)
- PTDSS1 (phosphatidylserine synthase 1)
- ATP11A (ATPase phospholipid transporting 11A)
- PLSCR3 (phospholipid scramblase 3)
- PIGN (phosphatidylinositol glycan anchor biosynthesis class N)
- PTEN (phosphatase and tensin homolog)
- PITPNM3 (PITPNM family member 3)
- PIGB (phosphatidylinositol glycan anchor biosynthesis class B)
- ASAP1 (ArfGAP with SH3 domain, ankyrin repeat and PH domain 1)
- PITPNM1 (phosphatidylinositol transfer protein membrane associated 1)
- PIP4P2 (phosphatidylinositol-4,5-bisphosphate 4-phosphatase 2)
- PLCE1 (phospholipase C epsilon 1)
- PITPNM2 (phosphatidylinositol transfer protein membrane associated 2)
- PIP4P1 (phosphatidylinositol-4,5-bisphosphate 4-phosphatase 1)
- PLSCR2 (phospholipid scramblase 2)
- PLCXD2 (phosphatidylinositol specific phospholipase C X domain containing 2)
- ATP11B (ATPase phospholipid transporting 11B (putative))
- PLCXD1 (phosphatidylinositol specific phospholipase C X domain containing 1)
- PLSCR1 (phospholipid scramblase 1)
- PIGL (phosphatidylinositol glycan anchor biosynthesis class L)
- PITPNA (phosphatidylinositol transfer protein alpha)
- PLTP (phospholipid transfer protein)
- PIGQ (phosphatidylinositol glycan anchor biosynthesis class Q)
- PLCD1 (phospholipase C delta 1)
- ATP11C (ATPase phospholipid transporting 11C (ATP11C blood group))
- PLCH2 (phospholipase C eta 2)
- PIK3CB (phosphatidylinositol-4,5-bisphosphate 3-kinase catalytic subunit beta)
- PIK3C3 (phosphatidylinositol 3-kinase catalytic subunit type 3)
- PLCB4 (phospholipase C beta 4)
